resistance to chemicals: increased (nalidixic acid)
Saccharomyces cerevisiae S288C, Saccharomyces Genome Database phenotype annotations

Parent terms: is a resistance to chemicals: increased

Genes whose perturbation gives this phenotype (1):
- DGK1 (diacylglycerol kinase): null, large-scale survey PMID:10407277
